Organism: Homo sapiens
Source: ChEA3, GTEx co-expression library
Content: the 300 genes whose expression follows the factor's most closely across GTEx samples

Co-expressed genes (300):
PHF21A, RASGRP4, RIPOR2, NHSL2, FCGR2A, TLR1, PLXNC1, PGS1, AP5B1, NCF2, SIRPB2, UBR5-DT, ABTB1, FPR2, ADGRE2, CYTH4, HCK, PIK3CG, ZNF230, TNFRSF10C, CSF2RA, NCF4, NAIP, DOK3, C16orf54,
IGSF6, LILRB3, ARL11, MEFV, SLC22A4, CSF3R, PCNX1, SIGLEC9, CSF2RB, LILRA6, HCG27, SLC12A9, TLR8, IL18RAP, CLEC4A, GLIPR2, NLRP12, MAPK14, LRRC25, EVI2B, C3orf62, GPR141, BIN2, IL17RA, FGR,
SIRPB1, MYO1F, VIM-AS1, SELPLG, AQP9, FBXL5, APOBEC3A, RGS18, RARA-AS1, FPR1, ALOX5, ZDHHC18, ARHGAP25, ARRB2, RIN3, ITGAM, LILRA2, MAP3K3, TREML2, C5AR2, RGS19, SPI1, ADAM8, PPM1M, CARD8-AS1,
CD300LF, PELATON, CR1, TLR9, VAV1, FGD3, FAM157A, C19orf38, LILRA1, PROK2, RSBN1, P2RY13, PSTPIP1, DYSF, CXCR2, NLRC4, FFAR2, CXCR1, CYB5R4, SIGLEC5, TBXAS1, NFE2, JAK3, ZNF746, PEAK3,
ADGRG3, GPSM3, S1PR4, GAPT, ST20, REM2, FYB1, TLR6, TNFSF13B, NFAM1, APBB1IP, ARHGDIB, ZNF319, FUT7, XPO6, PHF12, BST1, TLR5, ZNF467, S100Z, DHRS13, GMIP, HRH2, TNFSF8, GMFG,
CHST15, VSIR, SNX20, C1orf162, JAML, RNF149, TYROBP, TIPE2, SLA, OSCAR, MSL3, H3-3A, HBB, WAS, SIGLEC7, LINC00937, LINC00528, PTAFR, LINC01270, SELL, FCGR1BP, SIGLEC14, IFITM2, TLR2, PYGL,
FCER1G, VASP, SLC9A8, QTGAL, RGL4, ALPK1, CFP, CD53, ZBTB34, ITGAX, UBXN2B, ICAM3, TPK1, FRAT1, LCP1, ITGB2, CKLF, GIMAP2, FRAT2, TMEM71, GLT1D1, PILRA, ST8SIA4, CD33, PTPRC,
FLOT2, GPR65, ARHGAP9, LYN, HSPBAP1, SHKBP1, LAPTM5, NFE4, CCR1, THEMIS2, GCA, CEACAM4, ARSG, CLEC4E, RARA, LITAF, DPEP2, NCF4-AS1, ALPL, HCLS1, MNDA, LUCAT1, ADGRE3, LILRB2, SMAP2,
ALOX5AP, PIRAT1, LINC02285, TREML3P, BMX, GRK6, GRAMD1A, STX11, RHOG, IRF2, LINC01271, CCNJL, PIK3R5, LILRA5, MYD88, SECTM1, CYBC1, MXD3, CEACAM3, PSMB8-AS1, APOBR, TSEN34, CD300C, MKNK1-AS1, XKR8,
CLEC4D, TUBB1, ST3GAL2, IRAK3, HLA-C, NCF1B, USP15, IMPDH1, AGTRAP, PIK3CD, RNF166, VENTX, MSRB1, TMEM260, NADK, LINC00173, HBA2, TREM1, CST7, ASB16-AS1, C3orf86P, KCNE3, KCNH7, PPP1R3D, ZNF438,
AOC2, B9D2, CCR2, HK3, UNC13D, NCR1, SRGN, KIAA0825, AOAH, NCF1C, NME8, VNN2, KCNE1, PIK3CD-AS1, CSGALNACT2, LINC00243, FAM13A-AS1, LST1, TAGAP, LAT2, AOAH-IT1, MCTP2, CLEC7A, PRAM1, ARHGAP15,
SP110, ZNF641, TLR4, CEACAM21, LINC01410, IL10RB, DDX60L, CIDEB, ADGRE5, IFNAR2, FCGR1A, NMI, ARAP1, MILR1, SENCR, RNASEL, POU5F1P3, MOB3A, PLBD1, CFLAR-AS1, USB1, TASL, LINC02289, ZNF333, FERMT3

Transcription factor: STAT5B (signal transducer and activator of transcription 5B)
